Transcription factor: KLF3 (KLF transcription factor 3)
Species: Homo sapiens
Database: ChEA3 tissue library, innate immunity
Content: genes co-expressed with the factor in samples of this tissue

Co-expressed genes (300):
DISC1, MAP3K1, NCOA2, IRAG1, PARP8, FOS, KLF2, KLF4, JMJD1C, PLCL2, ARHGAP26, CHD1, RP11-631M6.3, ARL5A, SPIDR, ZEB2, RHOB, TRPS1, SNX18, NBPF14, PKN2, AGO4, KLF11, TACC1, ZSWIM6,
LYVE1, DENND1A, WDFY3, AC092881.1, RESF1, HELZ, NANOGP4, SLC8A1, SP3, DOCK8, VCAN, FOSB, HECA, PIKFYVE, SNX13, ATP7A, UTRN, C9orf72, YPEL2, AC002543.2, CCNL1, SF3B1, MCL1, DOCK11, BMP2K,
MTM1, PLEKHG2, HSPD1P11, SSH2, RPL3P6, MAML3, MEF2C, TBC1D14, KCTD12, CR1, NRIP1, SOS2, TLR5, ATP10D, KLF10, PIK3C2A, BCLAF1, TATDN1P1, DOCK2, TUT7, ZNF106, RP11-272L13.4, GIMAP6, ARHGEF6, LTB4R2,
CD1D, NAIP, NBPF10, HAPSTR1, ERLIN2, AGTPBP1, TMEM170B, EMBP1, DDX3X, UFL1, ZFP36, GNAQ, TMEM167A, EIF2AK4, MON2, ERMN, APAF1, VPS13D, FCGR1BP, STARD13, LRRC37A15P, VAV3, MAP3K3, NR4A2, WDFY2,
TLR4, SMARCA2, DUSP1, AGFG1, NBPF26, AKAP13, TLR1, MLLT10, SPOPL, KRT8P46, SPTLC2, SNRK, AP1S2, SAMHD1, FAM91A1, FAM20A, MED13L, RNF141, KLF6, PREX1, RP11-10L12.2, FYB1, PER1, ACAP2, SLC46A1,
RASA1, RASGRP4, RICTOR, RP11-848G14.5, FBXL5, ZBTB34, DENND6A, ZNF776, ZFP36L1, FBXW7, RP11-317B17.4, ZNF518A, RAB11FIP2, C2CD5, RP11-346E8.1, DSC2, PLB1, CD28, SRGAP2C, TET3, C1GALT1, FRMD4B, SCAF8, VENTX, RPL7AP64,
IQGAP1, CD93, PAK2, RP11-575G13.2, ZNF117, DPYD, RGS17P1, RAP2B, MS4A6A, NSD1, OTULINL, FGD4, DNAJC13, FLI1, SRSF5, EPS15, TRAPPC11, SLC9A9, ROCK1, RP11-225N10.3, ZNF460, ELF1, AF011889.5, HACD4, LCORL,
LONP2, ATXN7, ZNF407, CDV3, PCM1, ZFP91, PLEKHM1P1, EPC2, ITPR2, MEGF9, ELF2, VHL, ADRB1, HDAC9, AFF1, AC125232.1, ZNF805, ZNF592, SECISBP2, LEKR1, C6orf120, GLUL, CCDC69, NUFIP2, EVI5,
ANKRD44, CEP295NL, DPRXP4, TKTL2, B4GALNT2, VPS13C, KANSL1, ERCC6L2, RASGRP2, COLEC12, NLRP3, SIRT1, KATNBL1P5, SETX, YY1, WWC2, RNF169, FOXJ3, PTPRC, DYSF, CDK19, SLC16A7, PTP4A2, REV1, SRGAP2B,
NOTCH2, KDM4C, MARCHF1, ALS2CL, TTC17, YTHDC2, RIC1, GALNT10, AC010240.2, PPP4R3A, NBPF12, TRAK1, CIDEB, MYO15B, STK17B, SNX30, CDC40, FAM13B, NR1I3, BIRC6, ZBTB35, FRYL, SIGLEC22P, RGS18, AC002366.3,
RLIM, HIPK1, SRGAP2D, SORL1, PRMT2IP, ENO1P3, KLHL15, ZNF331, WNK1, GZF1, FRS2, UBR3, MYO5A, ZDHHC20, RPL32P1, RP11-458D21.5, MS4A4E, DICER1, USP32, TOR1AIP1, ARNT, USP33, KDM1B, MBNL2, MTND5P5,
RB1, ATG2B, RASA2, ZDHHC2, SMC5, PAG1, RELCH, SON, TASOR, FAM91A3P, THUMPD1, BLTP1, FPR1, CAB39, GALC, SBF2, ITPRID2, FRAT1, PHF20L1, RP11-848G14.2, SOCS6, WWP1, PDPK1, TYW1, MAN1A2
